Disease: Bone Marrow Failure Disorders
Species: Rattus norvegicus
Database: Rat Genome Database disease ontology annotations
Identifier: DOID:9007222
Synonyms: bone marrow failure; bone marrow failure disorder; bone marrow failure syndrome; bone marrow failure syndromes
Parent terms: is a bone marrow disease
Child terms with annotated genes: aplastic anemia (139); Congenital Bone Marrow Failure Syndromes (14); ZIEGLER-HUANG SYNDROME (1); Pulmonary Fibrosis and/or Bone Marrow Failure Syndrome, Telomere-Related (13)
Evidence codes: ISO sequence orthology

Genes annotated directly (2):
- Csf2 (colony stimulating factor 2): ISO from CTD PMID:38348709
- Mpl (MPL proto-oncogene, thrombopoietin receptor): ISO from ClinVar PMID:14764528

Further genes annotated to more specific terms (162):
Umps, Tfrc, Palb2, Klf1, Thpol1, Rps27, Rpl15, Slc30a7, Rpl9, Vrk2, Setd5, Rpl26, Tert, Mx1, Rpl11, Hamp, RT1-Ba, Abcb7, Crebbp, Arsa, Flt3lg, Rad51c, Epo, Rpa1, Gdf15,
Cyp2a1, Ube2t, Cd40lg, Tnni3, Rps19, Cad, Zfp276, Kit, Rps28, Pkd1, Fanci, Heatr3, Mdm4, Trnt1, Tnf, mt-Atp6, Rpl19, Brip1, Ifng, F10, Rpl35, Calr, Dkc1, Fas, Fancd2os,
Rpl4, Pcnt, Yars2, Fancb, Ercc4, Tinf2, Tsr2, Rfwd3, Flvcr1, Phldb1, Rtel1, Sbds, Gata2, Gstm1, Rasa3, Gfi1b, Rabac1, Fancf, Rpsa, Pola1, Gck, Xrcc2, Rpl35a, Rps15a, Alas2,
Fanca, Gata1, Glrx5, Hbb-b1, Fancl, Rad51, Srp72, Scn2a, Rpl5, Ddx41, Hscb, Fance, Rps29, Nop10, Kit<Ws>, Terc, Polg, Brca2, Spata2L, Dipk1a, Ephx1, Mia, RT1-Bb, Serpini2, Gh1,
Csf3, Ercc6l2, Dnajc21, Rpl27, Slc19a2, Fancc, Aopep, Fancd2, Anapc2, Pot1, Hira, Fancg, Wac, Slx4, Faslg, Sod2, Alad, Rps17, Efl1, Tgfb1, Slc11a2, mt-Co1, Lars2, Plekhg2, Il10,
Ikzf1, Prf1, Fancm, Rpl31, Wdr81, RT1-Db1, Faap100, Slc25a38, Srp54a, Zcchc8, Rttn, Mad2l2, Srp19, Znf780b, Pex5, Syp, Cd86, Rps20, Rpl18, Mysm1, Naf1, Tp53, Brca1, Rps7, Dut,
Nbn, Parn, Rps24, Zfp469, Pus1, Gstt1, Dclre1b, Usp1, Rps10, Rps26, Dyrk1b, Hspa9
